Organism: Aspergillus nidulans FGSC A4
Source: Gene Ontology annotations
Aspect: biological process
Evidence codes: IEA electronic annotation

Genes annotated directly (1):
- ANIA_05662 (threonine--tRNA ligase THS1): involved in, IEA

Further genes annotated to more specific terms (1):
ANIA_00936

GO term: threonyl-tRNA aminoacylation
The process of coupling threonine to threonyl-tRNA, catalyzed by threonyl-tRNA synthetase. The threonyl-tRNA synthetase is a class-II synthetase. The activated amino acid is transferred to the 3'-OH group of a threonine-accetping tRNA.
Identifier: GO:0006435
Parent terms: is a tRNA aminoacylation for protein translation
Child terms with annotated genes: mitochondrial threonyl-tRNA aminoacylation (1)
